microRNA set: histone H2B conserved C-terminal lysine ubiquitination (GO:0071894)
Species: Homo sapiens
Database: miEAA, GO Annotations indirect mature

microRNAs (250):
hsa-let-7a-2-3p hsa-let-7b-5p hsa-let-7c-3p hsa-let-7g-3p hsa-miR-106a-5p hsa-miR-106b-5p hsa-miR-1207-5p hsa-miR-1226-3p hsa-miR-1227-5p hsa-miR-1229-3p hsa-miR-1247-5p hsa-miR-1249-5p hsa-miR-1252-5p hsa-miR-125a-3p hsa-miR-1262 hsa-miR-1264 hsa-miR-1270 hsa-miR-1276 hsa-miR-1279 hsa-miR-128-1-5p hsa-miR-128-2-5p hsa-miR-1296-5p hsa-miR-1303 hsa-miR-142-3p hsa-miR-149-3p
hsa-miR-154-5p hsa-miR-15b-5p hsa-miR-17-5p hsa-miR-1827 hsa-miR-185-3p hsa-miR-186-5p hsa-miR-18a-5p hsa-miR-18b-5p hsa-miR-1909-3p hsa-miR-19a-3p hsa-miR-19b-3p hsa-miR-20a-5p hsa-miR-20b-3p hsa-miR-20b-5p hsa-miR-219a-2-3p hsa-miR-219b-3p hsa-miR-221-3p hsa-miR-224-3p hsa-miR-25-5p hsa-miR-27a-5p hsa-miR-2861 hsa-miR-296-5p hsa-miR-302f hsa-miR-3116 hsa-miR-3127-3p
hsa-miR-3137 hsa-miR-3151-5p hsa-miR-3153 hsa-miR-3174 hsa-miR-3179 hsa-miR-3182 hsa-miR-3190-3p hsa-miR-3202 hsa-miR-328-5p hsa-miR-331-3p hsa-miR-33b-3p hsa-miR-342-3p hsa-miR-345-3p hsa-miR-34a-5p hsa-miR-3613-3p hsa-miR-3658 hsa-miR-3674 hsa-miR-3679-3p hsa-miR-3680-3p hsa-miR-3686 hsa-miR-371a-5p hsa-miR-371b-5p hsa-miR-372-5p hsa-miR-373-5p hsa-miR-383-5p
hsa-miR-3911 hsa-miR-3919 hsa-miR-3920 hsa-miR-3934-5p hsa-miR-424-3p hsa-miR-4261 hsa-miR-4278 hsa-miR-4287 hsa-miR-4311 hsa-miR-4423-5p hsa-miR-4428 hsa-miR-4447 hsa-miR-4469 hsa-miR-4472 hsa-miR-4492 hsa-miR-4498 hsa-miR-4505 hsa-miR-450a-1-3p hsa-miR-450b-5p hsa-miR-4522 hsa-miR-4525 hsa-miR-4535 hsa-miR-454-5p hsa-miR-4641 hsa-miR-4649-3p
hsa-miR-4672 hsa-miR-4683 hsa-miR-4685-3p hsa-miR-4694-3p hsa-miR-4695-5p hsa-miR-4701-3p hsa-miR-4707-3p hsa-miR-4709-5p hsa-miR-4716-3p hsa-miR-4717-5p hsa-miR-4722-5p hsa-miR-4723-5p hsa-miR-4728-5p hsa-miR-4732-5p hsa-miR-4735-5p hsa-miR-4738-3p hsa-miR-4747-5p hsa-miR-4750-5p hsa-miR-4753-5p hsa-miR-4763-3p hsa-miR-4772-5p hsa-miR-4775 hsa-miR-4776-5p hsa-miR-4781-3p hsa-miR-4786-3p
hsa-miR-4802-5p hsa-miR-483-5p hsa-miR-484 hsa-miR-486-3p hsa-miR-493-5p hsa-miR-5001-5p hsa-miR-5007-3p hsa-miR-5010-5p hsa-miR-507 hsa-miR-515-3p hsa-miR-5186 hsa-miR-5196-5p hsa-miR-519d-3p hsa-miR-519e-3p hsa-miR-522-3p hsa-miR-526b-3p hsa-miR-539-5p hsa-miR-541-3p hsa-miR-548ac hsa-miR-548ad-3p hsa-miR-548as-3p hsa-miR-548az-5p hsa-miR-548bb-3p hsa-miR-548d-3p hsa-miR-548h-3p
hsa-miR-548t-5p hsa-miR-548z hsa-miR-557 hsa-miR-5584-5p hsa-miR-5590-5p hsa-miR-5680 hsa-miR-5698 hsa-miR-577 hsa-miR-5787 hsa-miR-583 hsa-miR-590-3p hsa-miR-595 hsa-miR-6073 hsa-miR-6076 hsa-miR-6085 hsa-miR-6134 hsa-miR-615-5p hsa-miR-616-5p hsa-miR-620 hsa-miR-6501-5p hsa-miR-651-3p hsa-miR-6513-3p hsa-miR-6514-3p hsa-miR-6515-5p hsa-miR-654-5p
hsa-miR-655-5p hsa-miR-658 hsa-miR-661 hsa-miR-665 hsa-miR-6721-5p hsa-miR-6722-3p hsa-miR-6724-5p hsa-miR-6732-5p hsa-miR-6733-5p hsa-miR-6736-5p hsa-miR-6739-5p hsa-miR-6748-5p hsa-miR-6751-5p hsa-miR-6752-3p hsa-miR-6752-5p hsa-miR-6756-3p hsa-miR-6756-5p hsa-miR-6757-3p hsa-miR-6761-3p hsa-miR-6762-5p hsa-miR-6766-5p hsa-miR-6768-3p hsa-miR-6768-5p hsa-miR-6769a-5p hsa-miR-6769b-5p
hsa-miR-6773-5p hsa-miR-6780b-3p hsa-miR-6785-5p hsa-miR-6789-5p hsa-miR-6794-5p hsa-miR-6797-3p hsa-miR-6797-5p hsa-miR-6798-5p hsa-miR-6801-3p hsa-miR-6803-5p hsa-miR-6804-5p hsa-miR-6805-5p hsa-miR-6808-5p hsa-miR-6810-3p hsa-miR-6813-5p hsa-miR-6824-5p hsa-miR-6825-5p hsa-miR-6826-3p hsa-miR-6832-5p hsa-miR-6833-5p hsa-miR-6835-5p hsa-miR-6840-3p hsa-miR-6842-5p hsa-miR-6845-5p hsa-miR-6867-3p
hsa-miR-6870-5p hsa-miR-6881-5p hsa-miR-6883-3p hsa-miR-6883-5p hsa-miR-6885-5p hsa-miR-6888-5p hsa-miR-6890-5p hsa-miR-6893-5p hsa-miR-6894-3p hsa-miR-7110-5p hsa-miR-7111-5p hsa-miR-7113-3p hsa-miR-7150 hsa-miR-744-3p hsa-miR-762 hsa-miR-764 hsa-miR-769-5p hsa-miR-7704 hsa-miR-7854-3p hsa-miR-877-3p hsa-miR-921 hsa-miR-92a-2-5p hsa-miR-92a-3p hsa-miR-93-5p hsa-miR-940
